TICAM1,TRAF6-dependent induction of TAK1 complex
Homo sapiens, Harmonizome dataset Reactome Pathways 2024

Link: https://reactome.org/PathwayBrowser/#/R-HSA-9014325
Set type: pathway
Association: protein-pathway associations from curated pathways
Measurement: association by literature curation

Genes (11):
- TAB3 (TGF-beta activated kinase 1 (MAP3K7) binding protein 3)
- TAB2 (TGF-beta activated kinase 1 (MAP3K7) binding protein 2)
- UBA52 (ubiquitin A-52 residue ribosomal protein fusion product 1)
- UBC (ubiquitin C)
- UBB (ubiquitin B)
- TICAM1 (TIR domain containing adaptor molecule 1)
- TRAF6 (TNF receptor associated factor 6)
- TAB1 (TGF-beta activated kinase 1 (MAP3K7) binding protein 1)
- TLR3 (toll like receptor 3)
- MAP3K7 (mitogen-activated protein kinase kinase kinase 7)
- RPS27A (ribosomal protein S27a)
